Organism: Mus musculus
Source: Alliance of Genome Resources disease annotations
Evidence codes: IEA electronic annotation

Associated genes (2):
- Evc (EvC ciliary complex subunit 1): implicated via orthology, IEA based on EVC (Hsa)
- Evc2 (EvC ciliary complex subunit 2): implicated via orthology, IEA based on EVC2 (Hsa)

Disease: Weyers acrofacial dysostosis
An acrofacial dysostosis characterized by dental anomalies, nail dystrophy, postaxial polydactyly, and mild short stature that has material basis in heterozygous mutation in the genes EVC2 or EVC on chromosome 4p16.2.
Identifier: DOID:0111571
Synonyms: acrodental dysostosis of Weyers; acrofacial dysostosis of Weyers; acrofacial dysostosis, Weyers type; Curry Hall syndrome; WAD; Weyers acrodental dysostosis
Parent terms: is a autosomal dominant disease; is a acrofacial dysostosis; is a Congenital Limb Deformities; is a Multiple Abnormalities; is a Tooth Abnormalities
